Gene set: SIHA
Species: Homo sapiens
Database: Harmonizome dataset Klijn et al., Nat. Biotechnol., 2015 Cell Line Gene Expression Profiles
Set type: cell line
Association: gene-cell line associations by differential expression of gene across cell lines
Measurement: gene expression by RNA-seq

High expression (850):
ACD, MIR1292, EXOSC6, LOC100506639, LOC284023, PRMT7, NIP7, ZC3H18, CENPT, NOB1, SLC7A6OS, LOC100132356, SPG7, SLC12A4, DDX28, DDX3X, LOC654841, UBE2S, DRC4, LCAT, VPS4A, CCDC157, KIF7, CENPN, PIEZO1,
RANBP10, USP10, MIR1281, LOC100289580, SLC7A6, E2F4, LY6K, LOC145694, EDC4, GFOD2, GSPT1, SACK1D, TMEM231, SNTB2, UNC119B, TCF25, UTP4, URAHP, RASIP1, DYNC1LI2, ANKRD11, ZFR2, DDX19A, CDK10, LOC100506083,
CTU2, LOC100288181, DUS2, H2BC4, ZBTB35, DEF8, EMC8, NFIC, SPACA6, MIS18A, BICRA, SPATA33, PDRG1, UBA1, FBXO2, SF3B3, NKPD1, FBXO31, KIFC3, H4C16, H2AC7, RRM2, DDX19B, RAD9B, H3C4,
FOXP3, PHAF1, SYCP2, KIF23, ENO1-AS1, AFG3L1P, FOXRED2, H2BC11, TAF1C, NUP93, BRIX1, WWP2, PAIP1, TOB2, SECTM1, NOL3, NUBP1, SETD6, ZNF777, WDR70, CFAP263, MED10, ENKD1, MIR4754, ATL3,
LOC652276, ADAT1, NFAT5, EP300, HNRNPUL1, TSNAXIP1, MTHFSD, OGFOD1, RSL1D1, FER, SIRT1, POLR2C, VPS9D1, EMC9, FANCA, MEPCE, ID1, CCDC9, ATPSCKMT, OXCT1, TELO2, CIAPIN1, SMG9, KARS1, TRAPPC2L,
ZNF784, LOC646719, CDK5RAP1, PDF, LOC100129781, PRSS54, ZNF276, CPLANE1, ATP6V0D1, DBR1, NSUN2, PKM, RANGAP1, PLEKHG4, POLR2A, CFAP20, SNORD68, ZSWIM9, SAE1, SETD4, CKLF, GFER, CHMP1A, WDR73, HMGN2,
KLHDC4, IFT56, TMEM208, CKLF-CMTM1, COQ9, VAC14-AS1, MT2A, PSMD9, ADARB1, ULBP2, MBLAC1, CIAO2B, C12orf43, ZCCHC14, H2AC11, VAC14, PIGW, MOCOS, ABCA17P, ST7-AS1, ZNF584, TRADD, TENT4A, CEP89, SLX9,
ADPGK-AS1, H2AC6, USB1, UBE2C, H4C8, ARL2BP, GTF2A1, PHLPP2, MAN1B1-DT, CMC2, PSKH1, ABCA15P, YWHAH-AS1, WHAMMP3, FAM86JP, RIPOR1, PTPN9, PLA2G15, EID2B, GPN2, RCC1L, NUTF2, LINC01560, NAE1, CBFB,
CMTM1, CNOT1, MTG2, CDK16, TMEM200B, SERTAD1, HYI, INE1, MIR4722, NFATC3, WDR4, CYBA, LOC731605, LOC100505564, PRC1, TAF1, STAG1, TMPO-AS1, SHBG, ACTR3C, COG8, TANGO6, ST3GAL2, COG4, C1RL-AS1,
TICRR, SLC25A25, GPR135, TMEM267, FN3KRP, SAMD15, H3C10, RPAP2, LTB4R2, LOC648987, CCT5, SCAF1, SPATA31H1, SETD1B, PKMYT1, RBP5, NADK2, H2AX, LOC100507634, PRC1-AS1, MPHOSPH6, ZNF783, PRKAA1, PBLD, CNOT3,
PEX19, KCTD5, PCNT, DMWD, MIR3661, ZNF335, GNL3L, TVP23C, TFR2, ACTMAP, NKX3-1, H2BC12, NXF1, C5orf34, GNG13, ZNF341, PSMC1, KLHL35, AP3S1, H2BC8, COL12A1, PROB1, C16orf95, MIP, TSC22D4,
H2BC7, ATG12, STAU1, GABPB1-AS1, GLT8D2, CFAP69, LOC341056, TIMP1, POLG, DDX27, H1-4, KIF2C, GMEB2, TNFRSF12A, BZW1, METTL22, CCNF, RNF166, ZFP90, SNORA71C, SNORD12, JPX, SLC9A3-OT1, SMC1B, TXNRD3,
H1-2, PDXDC2P, DYRK1A, H2AC13, MIR4745, DPY19L2P2, MIR4741, SERPINB6, BCL2L12, PRPF31, TERF2, GPR156, LINC01004, CKS1B, HACD2, ZNF526, ZFR, ZC3H4, CES2, SLC3A2, TRIP13, WHAMM, SLC7A5, CEP72, GRWD1,
CDT1, DNAJC21, RNPS1, CIZ1, ZNF41, ITFG2, THAP11, MED29, TUBB3, TAF1L, PDPR, E4F1, SHCBP1, SKP2, NOP56, DONSON, SNORD86, NFKBID, SNORD84, NUDT19, H2AC15, RAD1, PAPSS2, PLEKHN1, CLIP1,
THAP10, ZNF707, UQCRFS1, PTBP1, ATP1B3, LOC284009, ST20-AS1, SNX12, NIPBL, LOC100287049, LOC100286925, MTHFS, LINC00933, DHX16, GARIN5A, IRF3, ACTL10, H2BC18, RBM42, SLC9A5, SNORD88B, FBXO44, OSBP2, AFG2B, CPS1,
CEP43, CPNE1, SPOUT1, SIX5, RBM12, ELK1, CFAP184, PRR12, B9D2, SNAI1, MFF, POLE4, PODNL1, TTC12, POLR3H, PIF1, KRT7, TROAP, ATMIN, ST20-MTHFS, CSAD, ARHGAP11B, KIF4B, COTL1, SSR4P1,
ZWINT, MTRF1L, H3C2, PSME3IP1, PHF5A, RNU7-1, MIR632, NUP188, NOSIP, LRRC61, DLX2, POLDIP2, PLK1, APEX2, DROSHA, SNRNP48, RPL13, FSTL3, B3GNT9, KCNJ14, CD55, GINM1, GCNT7, U2SURP, FBXO21,
LOC90834, ABCA5, RRP1, GTF2A2, ACTN1, PSMG1, TK2, H2BC5, SMC1A, GABARAPL1, RWDD2B, TFAM, KIF4A, CENATAC, SNX21, CENPS-CORT, CCNO, GALNS, TERF2IP, ARMC8, AGO2, TSSK4, PRKRIP1, SNORD55, AATF,
FAM161B, DMAP1, CRTC3, CDC20, RANBP1, SLC16A8, IDH3A, EXOC3-AS1, USP27X-DT, ZGPAT, SLC16A3, PRDM15, TCHP, FUNDC1, MBTPS1, TSEN34, CHD2, TSR2, MYLK2, RN7SL1, RYR1, LOC153684, IQCC, MAPRE1, SLC16A1-AS1,
CLCF1, KANSL2, NUP62, CSNK2A2, MPDU1, BRD9, JMJD1C-AS1, TMEM91, XRCC6, KDM6A, CHAF1B, SLC38A7, SNTA1, ZDHHC7, SNORA71B, LOC124685, FAM199X, RICTOR, SNORD67, CDCA3, SPA17, SNHG17, TAF15, HERC4, ZNF205-AS1,
IGFBP6, MRPL36, NCBP3, LOC100287837, SPEN-AS1, LOC100272217, COX4I1, LOC100506544, OSMR, EID2, EIF4G2, CYB5D1, BANP, FASTKD3, RSRC2, ORC6, LOC100630923, DOLK, VTN, RPP25, FKRP, H2BC17, TMEM170A, WRAP53, ZRSR2,
ZFX, SLC22A4, WTAP, LOC643072, ELL2, EGLN2, SLC8A2, ST20, TVP23A, ID3, CTCF, FPGS, MRPS30, LOC642846, IFT52, SLC25A24, HNRNPH3, IGFBP4, EIF5, CDCA4, U2AF2, SNORD12C, TAF1A, TXNDC11, PXN-AS1,
CCDC71L, P2RX5-TAX1BP3, NOP2, HMGN1, RFC5, ZBTB2, GPATCH3, RBM10, CDC7, SUV39H1, HSPBP1, GOT2, TMEM11, FCSK, SRSF4, SENP3, SNORD97, PAM16, PPIL4, INAFM1, SYCE2, MIR1254-1, CYB5B, IL4I1, AURKA,
ITGAE, SAFB2, HOXA-AS3, NOC2L, MYBL2, DESI1, TIPARP-AS1, SNORA29, UBALD1, RAB4B-EGLN2, MYL6, SNORD62B, ADM, CATSPERZ, ZNF500, SZT2, APP, HR, MIR4751, MRPS11, TPX2, RASAL2-AS1, KIF20A, NOMO1, ZNF845,
PHF19, H2AC17, PTGES, RCCD1, ZNF213, MAP1LC3B, DDX60L, LINC00987, NBDY, NUP210L, APRT, DEXI, NUDC, FHOD1, ZNF283, DNA2, EME2, NHS, RNF34, ZNF10, MIR4700, RNF7, H2BC6, C16orf46, CDC25C,
SAMD11, LCA5L, ACOT9, TPD52L2, CENPBD1P, USP9X, OTULIN, SRD5A1, SDHA, CENPS, FXR2, SMIM12, AURKB, TAX1BP3, C9orf43, LEKR1, NBPF3, GTSE1, RBL1, EIF5AL1, DHRS2, ZNF622, PRPF4, TPRA1, EHD2,
AGFG2, ACIN1, SIK1, TXLNA, SCAND2P, SRSF6, STAG3L3, NEURL1, ICE1, SNHG9, RAET1G, KDM5C, NDUFS6, MT1X, NIPA1, OGFRP1, C1R, PLEC, LINC01000, SNORD95, ATF5, SPAG5, PELP1, LINC00630, ZC3H7B,
ADPGK, PAWR, SMG7-AS1, MIR636, EIF5A, ACSF3, URB1-DT, BRD2, MIR3655, BBS2, CHST5, MPL, RBBP6, SNORD110, NFYC-AS1, ULBP3, ZNF319, DET1, FITM2, CBY3, MIR3936HG, SON, TOR1A, SPECC1, LOC100652972,
HEMK2, ERCC2, EMC6, SNORD57, CLASRP, AMFR, DQX1, LRGUK, TLE3, TNXB, RIMOC1, PIGP, C19orf47, GABPA, PNKP, AARS1, CSKMT, LONRF3, ABHD16B, WDR62, CIDEB, SNORA2C, PPP1R15A, ARAF, GSDMD,
ZFPM1, VAV2, SCAF4, METTL1, ARHGAP11A, GABPB1, LRRC41, FCMR, CRY1, MKLN1, OSCAR, NDC80, MTSS2, LOC100505942, GNAS, H3-5, PNMA1, NSRP1, TP53I13, GRIN2C, LOC100129148, POP5, DDX54, WWC2, MRPS34,
H2BC13, SYNJ1, FUS, ACSBG1, PARN, ARIH2OS, DHFR, ZCWPW1, THOC6, SPRYD3, POFUT1, SCAMP1-AS1, ARFRP1, TSLIG3C, GAN, TOP3A, RPEL1, FAHD1, RBM28, VPS26A, LOC100288069, ZNF530, THAP7-AS1, ZNF79, LOC100507217,
SLC22A1, TEF, MTMR12, COPB2, H2BC15, ZNF274, ZC3HAV1, HAPSTR1, RAB21, GINS3, PHRF1, PTP4A1, SRRM2-AS1, ARRDC3-AS1, MEIOB, UFSP1, C15orf40, RBM14-RBM4, GATC, CCNB2, PEX14, MBOAT7, TIMM22, CDKN2AIP, MRPL37,
SYAP1, ANKRD42, ZNF7, DDX12P, NPRL3, HMGA1P4, ACADVL, IGFALS, CENPM, LRRC24, DMAC2, UBB, UBR4, CSE1L, LOC100289511, DZIP1L, UBE2G2, TFE3, WDR90, ZNF8, CTRL, SNRNP70, BCL3, RIMKLB, DHX35,
PDCD5, HAUS5, POLD1, GALR2, LMF2, MFSD11, SIPA1L1, MIR3940, RELT, ATP2B1-AS1, CCDC97, SPATA9, DHX29, TTPAL, ZBTB38, SNAPC1, GATA2, FASTK, EDC3, BTN2A3P, SRRM2, JRK, NGRN, MYO19, TEAD4

Low expression (580):
CCNG1 ZNF561 TRIP12 MARCHF2 TRDMT1 SWT1 CLN3 ECT2L PDCD2L UBFD1 CPSF4L TMEM219 ZNF442 ZNF391 OTUD6B ZNF160 SLC25A38 ZNF91 ZNF321P LOC100134091 STAU2 ZNF30 STARD4 FBXL19 MAGED1
EIF3H VGLL4 TRIM68 TRAK1 ACAA2 ATP6AP1L IKZF2 SNX16 DOC2A LRIF1 STK11 RSAD1 SLC17A5 MAML3 LOC728613 SLC24A1 BCAP31 SPOP PIK3R1 GSTA4 COL9A2 FRG1BP ZNF14 PLEKHB1 CPPED1
PTPRN APOBEC3A ZNF433 CCDC88B SMARCAL1 MTNAP1 SEC16B HS1BP3 DIAPH2 TIAM2 SLC2A12 STX7 TIPE1 SLC27A5 CALCOCO2 STK16 ZNF350 TMEM81 ZNF449 ZNF608 FBXL19-AS1 YPEL2 RABGGTB FLJ44635 MGC16275
DCAF7 GHDC GAB1 CGNL1 SAP30L GSTM2 NDRG3 ZNF816-ZNF321P SPRY1 ZNF706 SH3BGRL SGCE LOC100507002 NDUFB5 GNA13 BRSK1 TRMT10A HELZ LOC100505549 BMF RETREG2 PAQR8 TMCC3 ABI2 LOC100288778
APH1A PCLO ZNF726 ZNF652 CYP20A1 APBA1 ACSL3 PLCB1 GSR ADCY10P1 SVIP ACER2 RANBP17 CALCOCO1 PGPEP1 PLEKHM1 PHF6 IPO5P1 DNAJC15 MARCHF9 FANCF ZNF888 ZNF816 RNF2 APPL1
RPS20 SOS2 CRAT KCNAB1 PNKD TNFSF13B ZNF586 DCUN1D4 GALNT7 UBAC2 TTYH2 RAB2A CPEB4 MACIR ACVR1C CA14 TLR1 ANK2 TGIF2 SNORA68 ZBTB20 COX6C ZNF430 FBXL4 PCTP
FLJ45513 ICA1 TRIM6 CLIC2 LRSAM1 GMDS-DT IDH3G MSANTD4 SLC15A2 ALDH7A1 FBXO16 PLCB4 CLN8 LRRIQ3 HMGN5 RETREG3 GASK1B ALMS1P1 CFAP68 ZNF563 ZNF768 ARFGEF1 RPL38 SCG2 TOMM70
SNUPN DEPP1 SREBF2 BCORL1 IDS RPS12 LOC642236 PIK3C3 SOS1 SNHG6 MSMO1 VIRMA SUPT4H1 STAP2 ZNF585B MTMR4 SIGIRR ZDHHC9 GULP1 METTL2A TESMIN PKIB COX7C RAC3 ZCWPW2
SLC10A5 ZNF516 NSDHL GRSF1 APOBEC3B PRPF40B ASB14 EME1 ZNF709 KCTD21 MT-CO2 EIF3E OXR1 RBMX2 MVB12A BLTP1 MTMR1 FABP6 DANCR NICN1 SATB1 ZNF320 WBP1L RAPGEF4 GSTM4
USF3 ZNF185 ACVR2B ZFAND2B FAM50A OPRL1 RPL30 DCAKD MBTD1 CACNB4 C17orf58 ABI3BP SLC26A4 PIP4K2A CRYZ E2F5 SPTLC2 ZNF493 ATP5ME EEF2K STARD3NL NR6A1 DCHS1 GUCA1B GLIPR1L1
PDE4A MMD LRRC20 ZNF395 APPBP2 B3GAT2 ST6GAL1 RAP2A ZBED8L UQCRB PRICKLE2 ZNF385A ARHGAP44 LOC143188 KIF13B FAM53B PMS2P9 LNX1 SLC38A12 RPSA2 LINC01963 SLC35E1 IDI1 BORCS7-ASMT HDAC5
COPS7B SDHAP3 SAMD13 RB1CC1 PKN1 SCART1 ZNF607 CCDC146 ANKRD40 CMTM8 KIF26B VPS45 FUT2BP GPNMB INSIG2 ZBTB9 NFE2L3 GNRHR CHD7 LRRCC1 RPL10 PLCH1 TMEM205 SYTL1 USP33
ERMP1 FGD3 RAB11A INSIG1 SCAMP1 SNORA24 RASSF4 MYO6 POLM ACOT13 NMT1 TMEM52 IFT172 ZFAND5 TM9SF2 SSR4 TET1 SNURF FDFT1 ZNF284 CXXC5 STARD7 NLRC3 FIG4 LIG4
FOXN2 MLLT6 DNAJC28 CUL3 SERPINE3 TSPAN12 PEX2 DTX2 FRA10AC1 AZIN1 FGF18 RPL37A AS3MT DUSP10 TSPOAP1-AS1 GNG7 EXOC1 EDEM2 VWA1 OSBPL9 LCP1 IDUA PCSK4 PNPO GPX3
SLC46A3 TTC16 OCIAD1 EIF4E2 SLC25A23 ARHGDIB APOBEC3D SULT2B1 UTP23 SMIM13 KBTBD7 TCF4 C18orf32 DNMT3A NTAN1 ANKRD24 UBXN2B SECISBP2 LRRFIP1 TPT1 DBI STXBP5L LOC100507258 FHIT TNFSF4
PEG10 UBL4A IQCH-AS1 PIK3IP1 CIMAP2 ERCC5 CTHRC1 PNMA2 MT-TK YPEL5 CAPS2 LOC100507373 VMA21 GRID2IP ZBTB42 LOC389831 RUSC1-AS1 WIPI2 VCPIP1 ZBED4 USPL1 TMEM170B NFATC4 ADAM19 MGAT5
TMEM94 MRPL34 PTRH2 DCLRE1A SNRPN LAMTOR3 TSPAN14 MIR4737 WBP2 ZNF821 CYP3A7 RGS14 GALNT6 SEC24C FPGT BCL10 ALG14 FMR1 SLC26A1 FCHSD1 TMEM63B TBC1D14 RMP64 CYP27A1 ZNF681
HSD11B1L TMEM106B GRAMD4 YEATS2 TMEM101 KRTCAP3 CERS6 COIL COPS5 PPP1R7 TRPV2 N4BP1 SLC35E2A VAMP7 LYPLA1 STN1 TAB3 DENND4C LOC100129931 KLHL24 HIGD2A IARS1 THBS2 ACSM3 PDGFC
TIPRL TFB1M GLDC LOC100129033 ALPK3 CD47 SUPT3H SMO DOCK10 TWF2 ANGPT2 NAT1 ZMYND8 LOC100132352 GAB2 ARAP2 BOLA2 CLCN3 SLC24A5 TMEM102 KCP NCBP2 SLC39A11 IDI2 BOC
RPL32 RAB15 INTS3 TRPT1 FIS1 BORCS7 HMGCR ZMIZ1 DYDC2 SLC2A3 NAA10 VN1R1 ATP6V1C1 BAHD1 ZNF439 BID EOLA1 PPARA NSMCE1 SEMA6B THBS4 PKD1L2 TMT1A GPR160 QPRT
AGTPBP1 VPS25 ZC3H10 RGS9BP PWWP2B CYB561D2 PGAP1 RMDN1 ATP5MC1 MAN1A1 MAPK3 SLC39A9 BIVM-ERCC5 BABAM2 YWHAZ SYNE3 CLTC ACAD10 TAFAZZIN ZNG1F RPL27 ZNF275 RNPEPL1 FBXO32 CSPP1
RAB3A HLA-L SLC2A11 COA5 ZNF69 DISP1 CD160 TRIM6-TRIM34 MACF1 PHF14 TBL1XR1 HOMEZ PANK3 PKD1L3 ECI2 DAPK1 ALKBH7 LOC653739 FCHO1 DYRK4 VPS37D GLRX5 ZNF85 MMAB CACNA1A
COG3 KCTD21-AS1 MICOS13 PRSS12 HEMK1 TLE1 MMRN2 MAK LRRC45 OTUB2 POLR2H UBL5 PROSER1 C6orf163 IL17RE RDH10 PIGF TRMT10C NOAZFP RASSF2 SPARC TIGD4 CDK5 NR4A2 ARHGEF6
ANK3 PLEKHB2 FAR2 MED7 STAC2
